# moclobemide

Organism: Homo sapiens
Source: DSigDB
Evidence: text mining of abstracts

Genes named with it (2):
- MAOA (monoamine oxidase A): PMID 22396688, 19925626, 24099995, 21570786, 23361656, 22938842
- MAOB (monoamine oxidase B): PMID 22381949, 22513976, 22960850, 24099995, 23361656, 23361656
